GO term: spindle microtubule
Species: Bos taurus
Database: Gene Ontology annotations
Description: Any microtubule that is part of a mitotic or meiotic spindle; anchored at one spindle pole.
Identifier: GO:0005876
Parent terms: is a microtubule; part of spindle
Child terms with annotated genes: astral microtubule (5); polar microtubule (4); kinetochore microtubule (11); mitotic spindle microtubule (9)
Aspect: cellular component
Evidence codes: IBA biological aspect of ancestor; IEA electronic annotation; ISS sequence or structural similarity

Genes annotated directly (11):
- KIFAP3 (kinesin associated protein 3): colocalizes with, IEA
- CDK1 (cyclin dependent kinase 1): located in, ISS
- PLK1 (polo like kinase 1): colocalizes with, IEA
- BIRC5 (baculoviral IAP repeat containing 5): located in, ISS
- RMDN1 (regulator of microtubule dynamics 1): located in, IEA | is active in, IBA
- CENPV (centromere protein V): is active in, IEA
- KIF2A (kinesin family member 2A): colocalizes with, IEA; ISS
- ARL3 (ADP ribosylation factor like GTPase 3): located in, ISS
- SKA3 (spindle and kinetochore associated complex subunit 3): is active in, IBA | located in, ISS
- KIF11 (kinesin family member 11): colocalizes with, IEA | is active in, IBA
- PSRC1 (proline and serine rich coiled-coil 1): colocalizes with, ISS; IBA

Genes annotated directly: is active in, IBA | located in, IEA (4):
LOC132343308, SKA2, A0A3Q1MUD5, F1MFW0

Genes annotated directly: located in, IEA (6):
FAM161A, CAPN6, TUBG2, CALM2, EML3, TUBG1

Genes annotated directly: is active in, IBA (10):
- AURKA (aurora kinase A)
- AURKB (aurora kinase B)
- CEP57 (centrosomal protein 57)
- CSNK1D (casein kinase 1 delta)
- KIF3B (kinesin family member 3B)
- KIF3C (kinesin family member 3C)
- RMDN2 (regulator of microtubule dynamics 2)
- RMDN3 (regulator of microtubule dynamics 3)
- SKA1 (spindle and kinetochore associated complex subunit 1)
- TTL (tubulin tyrosine ligase)

Further genes annotated to more specific terms (25):
- BBLN (bublin coiled coil protein)
- CENPE (centromere protein E)
- CEP295 (centrosomal protein 295)
- CHMP1B (charged multivesicular body protein 1B)
- CHMP3 (charged multivesicular body protein 3)
- CHMP4A (charged multivesicular body protein 4A)
- CHMP4C (charged multivesicular body protein 4C)
- CHMP5 (charged multivesicular body protein 5)
- CHMP6 (charged multivesicular body protein 6)
- CUL3 (cullin 3)
- HAUS1 (HAUS augmin like complex subunit 1)
- HAUS3 (HAUS augmin like complex subunit 3)
- HAUS4 (HAUS augmin like complex subunit 4)
- HAUS6 (HAUS augmin like complex subunit 6)
- HAUS7 (HAUS augmin like complex subunit 7)
- KIF18A (kinesin family member 18A)
- KIF18B (kinesin family member 18B)
- KLHL21 (kelch like family member 21)
- KNTC1 (kinetochore associated 1)
- MAP1S (microtubule associated protein 1S)
- MAPRE3 (microtubule associated protein RP/EB family member 3)
- MISP (mitotic spindle positioning)
- PAFAH1B1 (platelet activating factor acetylhydrolase 1b regulatory subunit 1)
- TUBGCP3 (tubulin gamma complex component 3)
- ZW10 (zw10 kinetochore protein)
